Organism: Gallus gallus
Source: Gene Ontology annotations
Aspect: cellular component
Evidence codes: IEA electronic annotation

Genes annotated directly (1):
- SGF29 (SAGA complex associated factor 29): located in, IEA

GO term: recombination nodule
An electron dense structure that is associated with meiotic chromosomes.
Identifier: GO:0005713
Parent terms: is a cellular anatomical structure; part of condensed nuclear chromosome
